CLK2 (CDC like kinase 2)
Homo sapiens, KEA3, STRING.bind library

Content: physical partners from STRING

Interacting proteins (23):
BCLAF1, CPSF1, CPSF2, CPSF4, DDX5, FIP1L1, HNRNPM, HUWE1, LUC7L, MTREX, PABPC1, PKP2, PNN, PPHLN1, PSME3, RBBP6, RBM7, SETD2, SON, TNPO3, WDR33, ZCCHC8, ZNF30
